SETDB2 (Homo sapiens): relations recorded in curated interaction databases

SETDB2 interacts with ARL14EP (IntAct/BioGRID) [PMID 25416956, 28514442, 31515488, 32296183, 33961781]; DAXX (BioGRID) [PMID 33961781]; DHX16 (IntAct/BioGRID) [PMID 28514442, 33961781]; DSG4 (IntAct/BioGRID) [PMID 28514442, 33961781]; DUSP14 (IntAct/BioGRID) [PMID 28514442, 33961781]; H3-3A (BioGRID) [PMID 36089195]; H3-3B (BioGRID) [PMID 36089195]; HEPHL1 (IntAct/BioGRID) [PMID 28514442, 33961781]; HNF4A (BIND) [PMID 14988562]; IGHG1 (IntAct) [PMID 15174051]; IL1F10 (BioGRID) [PMID 33961781]; LRRC15 (IntAct/BioGRID) [PMID 28514442]; LYG2 (IntAct/BioGRID) [PMID 28514442, 33961781]; NDUFV3 (IntAct/BioGRID) [PMID 30021884]; ONECUT1 (BIND) [PMID 14988562]; SELENBP1 (IntAct/BioGRID) [PMID 28514442, 33961781]; SENP7 (IntAct/BioGRID) [PMID 28514442, 33961781]; SP110 (BioGRID) [PMID 31753913]; ZNF445 (IntAct/BioGRID) [PMID 28514442, 33961781].